# autosomal dominant nonsyndromic deafness 88

Organism: Caenorhabditis elegans
Source: Alliance of Genome Resources disease annotations
Evidence codes: IEA electronic annotation

An autosomal dominant nonsyndromic deafness characterized by postlingual progressive severe sensorineural hearing loss with tinnitus that has material basis in heterozygous mutation in the EPHA10 gene on chromosome 1p34.

Associated genes (1):
- vab-1 (Ephrin receptor 1): implicated via orthology, IEA based on EPHA10 (Hsa)

Identifier: DOID:0070611
Synonyms: deafness, autosomal dominant 88; DFNA88; hearing loss, autosomal dominant 88
Parent terms: is a autosomal dominant nonsyndromic deafness
